Gene set: Igbo Ora virus nonstructural protein 3
Species: Homo sapiens
Database: Enrichr library Virus-Host PPI P-HIPSTer 2020
Set type: human proteins that interact, or are predicted to interact, with a virus or viral protein
Resource: http://phipster.org/

Genes (25):
AHCY, ARHGEF4, ATM, BAG3, BRCA1, CDK2, CSNK2A1, EZR, FN1, GRB2, HSPA4, MSN, PSMD4, RAD23B, SFN, SRC, STAT1, STAT3, VHL, YWHAB, YWHAE, YWHAG, YWHAH, YWHAQ, YWHAZ
